Xylella fastidiosa M12: curated Gene Ontology annotations
Source: UniProt-GOA
Evidence codes: ISS sequence or structural similarity

glycerol metabolic process (biological process, GO:0006071)
- glpK (Glycerol kinase): involved in, ISS

glycerol kinase activity (molecular function, GO:0004370)
- glpK: enables, ISS

protein homodimerization activity (molecular function, GO:0042803)
- hemF (Oxygen-dependent coproporphyrinogen-III oxidase): enables, ISS
